# TIGD4 (tigger transposable element derived 4)

Organism: Homo sapiens
Source: ChEA3, GTEx co-expression library
Content: the 300 genes whose expression follows the factor's most closely across GTEx samples

Co-expressed genes (300):
GOT1L1, TTC23L, DNAI7, FAM24A, LINC01676, SPATA17, C1orf185, CFAP206, SPAM1, MNS1, PIH1D2, SPATS1, TRIML1, LRRC9, LINC02401, LINC02431, LINC01553, CNBD2, TSBP1, KCNU1, CCDC89, SMAD1-AS2, SSMEM1, LINC00384, CAGE1,
TMEM202, TMEM132D-AS2, ZMYND12, LMNTD1, EFCAB3, PDZD9, IQCM, TTC29, RGPD4-DT, C11orf65, C4orf17, ODAD4, EFCAB6, EQTN, ODAD2, LEKR1, SPATA6, ADAD1, OSCP1, PEX5L-AS2, MBD3L1, LCA5L, GK2, FIMP1, DYNLT2,
IQCH, LINC00559, LINC01304, DEUP1, ASB17, DAB1-AS1, RGSL1, SUN3, RIBC2, PLCZ1, LINC00635, CFAP53, LINC01192, TEKT3, IZUMO3, LINC00690, CCT8L2, MORN2, IGSF11-AS1, UBE2U, ALKBH3-AS1, RNF148, TPD52L3, LYZL1, PPP1R2B,
SPATA31G1, PAPOLB, CIMIP6, SLC9B1, LINC01760, CALR3, ERVW-1, LINC00971, DRC10, TULP2, SAMD15, LINC01539, C9orf153, ROPN1B, GALNTL5, LINC01498, RIBC1, SPA17, PGK2, SPATA4, ADAM21, GRM7-AS3, LINC02142, IQUB, BRDT,
TEX36, LARGE-AS1, CT62, CASC16, LINC00691, BOD1L2, LRRC18, ZSWIM2, DPP10-AS3, SLCO6A1, FSCB, LRRIQ3, CCDC63, ADAM32, TSGA13, EFCAB5, CCDC83, LRRC27, CATSPERT, FAM186B, CATSPER3, CCT6B, LINC01210, FAM229B, CCDC62,
MARCHF11, GKAP1, KIF9, ADAM30, PRSS54, ST7-OT4, CIMIP4, ADAM20, VWA3B, ZC3H11D, PDHA2, SOX30, MIR663AHG, TEKTL1, KLHL10, FTMT, CCDC110, CFAP107, LINC01040, LRRD1, CCDC74B, CFAP210, LINC02375, PHACTR2-AS1, TSGA10,
ADAM29, LINC00347, PRC1-AS1, RNF32, TBATA, TCP11, CCDC27, DRC2, ACRV1, LINC02372, CPEB2-DT, LRRC52, SPATA16, TEKT5, ZFAND4, F11-AS1, PIPSL, ANKRD7, C4orf51, SAXO1, MORC2-AS1, PP2D1, AKAP3, SEPTIN12, CFAP184,
LDHC, SPATA31F1, TTLL5, KIF2B, SPMIP7, DYDC1, ZBTB20, GTSF1L, ROPN1, CCIN, PITPNM2-AS1, LRIT1, LINC02395, DYNLRB2, CCDC136, DDI1, LINC01628, GARIN2, TMCO2, SPACA1, ADAM18, TEX26, ZPBP, ATP1A4, FREY1,
TCP10L, CRISP2, PABPC3, ODF2, USP50, RGS22, INSL6, LYZL2, CHCT1, FAM81B, LINC01364, EFCAB10, SPATA46, PRSS55, LINC01500, NT5C1B, BTG4, CIBAR1P2, CDKN3, CCDC182, RPGRIP1, LINC01492, GRK4, ROPN1L, TEKT2,
TEX55, CIBAR1, SPATA7, C1orf94, CRPPA-AS1, MARCHF10, SPMIP2, LRTOMT, MROH2B, STARD6, CYLC2, CFAP97D1, C16orf96, BIRC8, LINC02436, LINC01919, TSSK4, CIMAP1A, TMCO5A, PRKACG, CCDC7, SUN5, TTC21A, RFPL3S, ERICH2,
LINC00901, SPMIP5, LINC00927, SLIT2-IT1, COIL, DCC, CATSPERZ, SPMIP4, TTLL8, SMG7-AS1, CFAP276, CASC23, PIAS2, SPMIP3, LINC02583, ACRBP, PFN4, PRPS1L1, TBC1D29P, PWRN2, UBQLN3, SEPTIN4, SPACA7, ABHD1, CAPZA3,
WBP2NL, BSN-DT, PPP3R2, FAM170A, OPN5, TTLL13, OR7E24, LINC02466, CCDC70, RSPH6A, TSGA10IP, LINC02402, GABRG3-AS1, TEX38, CCDC185, APOBEC4, TXNDC2, ACTRT3, CPA5, LINC01241, GRID1-AS1, CNBD1, DRC5, IL13, TMEM232
